# slc6a4

Organism: Homo sapiens
Source: Harmonizome dataset GeneRIF Biological Term Annotations
Set type: biological term
Association: gene-biological term associations from literature-supported statements describing functions of genes
Measurement: association by literature curation

solute carrier family 6 (neurotransmitter transporter), member 4. This gene encodes an integral membrane protein that transports the neurotransmitter serotonin from synaptic spaces into presynaptic neurons. The encoded protein terminates the action of serotonin and recycles it in a sodium-dependent manner. This protein is a target of psychomotor stimulants, such as amphetamines and cocaine, and is a member of the sodium:neurotransmitter symporter family. A repeat length polymorphism in the promoter of this gene has been shown to affect the rate of serotonin uptake and may play a role in sudden infant death syndrome, aggressive behavior in Alzheimer disease patients, and depression-susceptibility in people experiencing emotional trauma. [provided by RefSeq, Jul 2008] (NCBI Entrez Gene Database, 6532)

Genes (30):
- DBH (dopamine beta-hydroxylase)
- ADRB1 (adrenoceptor beta 1)
- MAOA (monoamine oxidase A)
- TFAP2B (transcription factor AP-2 beta)
- PCLO (piccolo presynaptic cytomatrix protein)
- HTR3B (5-hydroxytryptamine receptor 3B)
- UCHL1 (ubiquitin C-terminal hydrolase L1)
- ADRA1A (adrenoceptor alpha 1A)
- GNB3 (G protein subunit beta 3)
- HTR3A (5-hydroxytryptamine receptor 3A)
- A2M (alpha-2-macroglobulin)
- ADRB2 (adrenoceptor beta 2)
- TPH1 (tryptophan hydroxylase 1)
- HTR2A (5-hydroxytryptamine receptor 2A)
- HTR1B (5-hydroxytryptamine receptor 1B)
- GRM7 (glutamate metabotropic receptor 7)
- AVPR1A (arginine vasopressin receptor 1A)
- COMT (catechol-O-methyltransferase)
- IL6 (interleukin 6)
- BDNF (brain derived neurotrophic factor)
- MIR325 (microRNA 325)
- ITGB3 (integrin subunit beta 3)
- TPH2 (tryptophan hydroxylase 2)
- DRD2 (dopamine receptor D2)
- SERPINA6 (serpin family A member 6)
- SLC6A4 (solute carrier family 6 member 4)
- HTR2C (5-hydroxytryptamine receptor 2C)
- CRHBP (corticotropin releasing hormone binding protein)
- FGA (fibrinogen alpha chain)
- SLC6A1 (solute carrier family 6 member 1)
